# DERAMCICLANE

Organism: Homo sapiens
Source: Probes & Drugs

Targets (4):
- SLC6A12 (solute carrier family 6 member 12): biochemical pActivity 4.41
- SLC6A1 (solute carrier family 6 member 1): biochemical pActivity 4.58
- SLC6A11 (solute carrier family 6 member 11): biochemical pActivity 4.34
- SLC6A13 (solute carrier family 6 member 13): biochemical pActivity 4.52
